Organism: Homo sapiens
Source: miEAA, miRPathDB GO Biological process mature

microRNAs (2):
- hsa-miR-9-5p
- hsa-miR-1-3p

microRNA set: chemokine (C-C motif) ligand 2 secretion
